Organism: Homo sapiens
Source: Harmonizome dataset GeneRIF Biological Term Annotations
Set type: biological term
Association: gene-biological term associations from literature-supported statements describing functions of genes
Measurement: association by literature curation

Genes (9):
APOB, APOE, APOM, FAAH, GCKR, LPL, MGLL, NR3C1, PCSK9

Gene list: dyslipidaemia
